Organism: Homo sapiens
Source: Enrichr library GeDiPNet 2023
Set type: genes associated with a disease
Resource: http://gedipnet.bicnirrh.res.in/

Genes (21):
- ACTN2 (actinin alpha 2)
- CDH2 (cadherin 2)
- CEP85L (centrosomal protein 85L)
- CTNNA3 (catenin alpha 3)
- DES (desmin)
- DSC2 (desmocollin 2)
- DSCAS (DSC1/DSC2 antisense RNA)
- DSG2 (desmoglein 2)
- DSG2-AS1 (DSG2 antisense RNA 1)
- DSP (desmoplakin)
- IFT43 (intraflagellar transport 43)
- JUP (junction plakoglobin)
- LDB3 (LIM domain binding 3)
- LMNA (lamin A/C)
- PKP2 (plakophilin 2)
- PLN (phospholamban)
- RYR2 (ryanodine receptor 2)
- SCN5A (sodium voltage-gated channel alpha subunit 5)
- TGFB3 (transforming growth factor beta 3)
- TMEM43 (transmembrane protein 43)
- TTN (titin)

Gene set: Arrhythmogenic Right Ventricular Cardiomyopathy
